ICD10:K319
Homo sapiens, DISEASES (Jensen lab), knowledge channel; confidence from 1 to 5

Genes annotated directly (2):
- CDH1 (cadherin 1): confidence 5, MedlinePlus
- CTNNA1 (catenin alpha 1): confidence 5, MedlinePlus
